Set: Bacterial vaginosis
Species: Homo sapiens
Database: Enrichr library Jensen DISEASES
Set type: genes associated with a disease
Resource: http://diseases.jensenlab.org/

Genes (14):
- PEPD (peptidase D)
- LAP3 (leucine aminopeptidase 3)
- SERPINH1 (serpin family H member 1)
- SNORD84 (small nucleolar RNA, C/D box 84)
- SPTB (spectrin beta, erythrocytic)
- PRF1 (perforin 1)
- IL1A (interleukin 1 alpha)
- DEFB4A (defensin beta 4A)
- CXCL8 (C-X-C motif chemokine ligand 8)
- TLR2 (toll like receptor 2)
- SLPI (secretory leukocyte peptidase inhibitor)
- DEFB4B (defensin beta 4B)
- IL1B (interleukin 1 beta)
- IL6 (interleukin 6)
